# dsg1

Organism: Homo sapiens
Source: Harmonizome dataset GeneRIF Biological Term Annotations
Set type: biological term
Association: gene-biological term associations from literature-supported statements describing functions of genes
Measurement: association by literature curation

desmoglein 1. This gene encodes a member of the desmoglein protein subfamily. Desmogleins, along with desmocollins, are cadherin-like transmembrane glycoproteins that are major components of the desmosome. Desmosomes are cell-cell junctions that help resist shearing forces and are found in high concentrations in cells subject to mechanical stress. This gene is found in a cluster with other desmoglein family members on chromosome 18. The encoded protein has been identified as a target of auto-antibodies in the autoimmune skin blistering disease pemphigus foliaceus. Disruption of this gene has also been associated with the skin diseases palmoplantar keratoderma and erythroderma. [provided by RefSeq, Feb 2015] (NCBI Entrez Gene Database, 1828)

Genes (15):
ERBIN, RORA, DSC1, RHOA, KLK5, DSG4, KLK7, MAL, DSG1, EGFR, DSG3, HLA-DRB1, BCR, CKAP4, DSG2
